# sodium-glucose cotransporter mediated glucose transport pathway

Organism: Homo sapiens
Source: Rat Genome Database Pathway Ontology annotations
Evidence codes: TAS traceable author statement

The sodium-glucose or the sodium-dependent glucose cotransporters are characterized by the presence of 14 transmembrane alpha-helices. The N- and C-termini are responsible for permeating sodium and sugar, respectively.

Genes annotated directly (2):
- SLC5A2 (solute carrier family 5 member 2): TAS PMID:15449578; TAS PMID:15466941
- SLC5A1 (solute carrier family 5 member 1): TAS PMID:15449578; TAS PMID:15466941

Identifier: PW:0000561
Parent terms: is a glucose transport pathway
